GO term: positive regulation of sarcomere organization
Species: Xenopus tropicalis
Database: Gene Ontology annotations
Description: Any process that increases the rate, frequency or extent of myofibril assembly by organization of muscle actomyosin into sarcomeres. The sarcomere is the repeating unit of a myofibril in a muscle cell, composed of an array of overlapping thick and thin filaments between two adjacent Z discs.
Identifier: GO:0060298
Synonyms: positive regulation of sarcomere organisation
Parent terms: is a positive regulation of striated muscle cell differentiation; is a positive regulation of cytoskeleton organization; is a regulation of sarcomere organization; is a positive regulation of supramolecular fiber organization
Regulates: positively regulates sarcomere organization
Aspect: biological process
Evidence codes: IEA electronic annotation

Genes annotated directly (2):
- ttn (titin): acts upstream of or within, IEA
- obscn (obscurin, cytoskeletal calmodulin and titin-interacting RhoGEF): acts upstream of or within, IEA
